Transcription factor: ZNF583 (zinc finger protein 583)
Species: Homo sapiens
Database: ChEA3 tissue library, lymphatic
Content: genes co-expressed with the factor in samples of this tissue

Co-expressed genes (300):
GEMIN6, TPTE2P6, Z97634.3, GPR37L1, LRRC74B, APOBEC3A, PDP2, ZNF286B, AC156455.2, ZNF383, DLEU1, FAM216A, ADAMTS7P4, METTL21EP, PKD2L2, LLPH, RP11-211G3.2, EFCAB11, PAQR7, NMNAT1, C2orf92, RP11-834C11.7, DDX25, DMAC2L, CEP41,
SYNJ2BP, FRG1HP, MOCS3, PTMAP5, GJA9, TSPAN10, SLC25A34, GAN, RSRC1, ZNF816, ZC3H12B, ZC3H10, UCHL3, RP11-58E21.1, ATCAY, TYW3, ZNF345, AC129778.2, PGBD4, FBXL13, RP11-1305N21.3, AC083899.1, CHRFAM7A, CTD-2311M21.2, TCTN2,
ZNF705A, ERV3-1, CMTM2, CROCCP3, NANOS1, GLUD1P3, MED11, SLC38A6, PIGBOS1, ZNF969P, CREB1, ALG14, UBE2Q2P2, BCRP2, BRI3BP, ZNF765, DLEC1, GINS4, STXBP4, AC023908.1, ZNF813, ZNF557, KCNG1, SSTR2, GS1-114I9.3,
LRP2BP, METTL16, EXO5, MDS2, EBPL, SEPTIN7P2, FAM86B3P, DNAJB12, LRRC74BNL, CCDC200, ADRA1A, ZNF43, MCPH1, CFAP92, BCL2L14, COX7BP2, HAUS2, SLC44A3-AS1, KNOP1, CYP4F29P, EMG1, AC105339.1, TMEM191C, TTC5, RP11-52B19.10,
SCN9A, RP11-820K3.3, ZNF483, ZNF891, ZNF774, TMEM266, RPS6KB1, ZC3H6, IHO1, PTCHD3P1, RP11-848P1.9, UBE2L4, ZNF665, SLC29A4, ZNF605, MRPS31P5, ZNF808, PDPK1, SCIMP, HYCC2, C12orf60, GANC, NANOG, F2RL3, PFN1P2,
SMIM8, NKX6-2, AP4S1, POLK, ELOA, NKAP, GRIP2, PNOC, GTF2IP12, RP4-701O16.5, C15orf61, TRIM72, CCDC32, DCAF8L2, RP11-381O7.3, DAND5, SNX16, MIPEP, SUGT1P2, RP11-43F13.1, MRLN, RPL13AP6, ODAPH, RP11-331G2.6, B3GALT1,
TPTE2P2, RXYLT1, CIBAR1, ZNF626, DFFA, P2RX7, SENP8, NBDY, ZBTB35, ROCK1, SLX1B, RP11-390M11.1, NUDT3, TVP23A, FUT1, TSGA13, USP3, OPRD1, PRPF18, MMACHC, ZNF556, FAM161B, LRIG2, MRPL44, PTGES3L,
PGA3, GPATCH2L, R3HDM2, TMEM102, SAMD5, ABRAXAS1, IL17RA, LINC00680, FBXO24, COX16, DET1, GUSBP2, TAF1A, SLC25A51, C8orf34, ZNF785, DCP1A, C6orf47, OLA1P2, ZNF718, ADAM29, SLITRK5, ZNF555, LL22NC03-80A10.6, ZNF254,
SRD5A3, EAF1, LRRC37BP1, LCOR, RPL23AP87, RP11-33B1.1, ZNF724, LASP1NB, OAZ2, CH17-472G23.2, ACYP2, DUSP19, IPO5P1, SNUPN, DISP2, RP11-153M7.3, ZNF429, PGA4, ZNF267, LRRC37A, HLA-L, PLA2G15, LCORL, RPS4XP16, LINC00674,
SUGT1, KCNE3, AL049794.1, RPL23AP1, RP11-177B4.1, MOSMO, CCDC197, RP11-291L22.9, CREG2, SBF2, SLC36A3, DNAL1, FAM178B, KCNJ13, RP11-480I12.9, NAA35, CCDC127, SLC30A5, RPL13, SHQ1, HAPSTR1, RP11-174O3.3, WHAMMP3, ZNF570, ZNF778,
HCAR2, OGFRL1, SMG1P7, ERCC4, SYNJ2BP-COX16, CSNK1G1, KLHL33, LINC01347, TCF23, ZNF442, THTPA, GTF2IRD2, RP11-113D6.10, SNAPC5, RBBP4P2, ZFP90, ZNF23, TMEM236, ZNF154, SLC71A3P, PTEN, ANKRD20A11P, GTF2IP7, BPHL, RP11-15G8.1,
LRRFIP1P1, CENPBD1P, PUS7L, RP11-458D21.5, ZNF347, ZNF525, C10orf143, LMNTD1, ZNF566, FER1L5, SUGT1P3, ATP10D, AC093642.5, PARG, SLC25A24P1, AC007272.3, HOATZ, CTB-134H23.3, CTD-3105H18.18, PDXDC2P, LRRC7, NBPF3, IGLL3P, RP13-210D15.9, RBM4B
